Organism: Drosophila melanogaster
Source: Alliance of Genome Resources curated wild-type expression

Genes expressed here (2):
- per (period): (pharate adult stage, in situ reporter) PMID:9254686
- tim (timeless): (pupal stage, in situ reporter) PMID:10842219; (prepupal stage, in situ reporter) PMID:10842219

Structure: pupal DN1 period neuron
Neuron of the DN1 cluster, that is located dorsal to the DN2 cluster at 70% pupal development. There are around 7 neurons in this cluster.
Identifier: FBbt:00100187
Parent terms: is a pupal DN period neuron
